Organism: Homo sapiens
Source: KEA3, KinomeScan library
Content: kinases bound by a drug in KINOMEscan assays

Kinases bound (77):
- AAK1 (AP2 associated kinase 1)
- ABL1 (ABL proto-oncogene 1, non-receptor tyrosine kinase)
- ACVR1 (activin A receptor type 1)
- AMPK
- ANKK1 (ankyrin repeat and kinase domain containing 1)
- AURKB (aurora kinase B)
- AURKC (aurora kinase C)
- BMP2K (BMP2 inducible kinase)
- CDK14 (cyclin dependent kinase 14)
- CDK16 (cyclin dependent kinase 16)
- CDK17 (cyclin dependent kinase 17)
- CDK2 (cyclin dependent kinase 2)
- CDK3 (cyclin dependent kinase 3)
- CDK7 (cyclin dependent kinase 7)
- CDKL2 (cyclin dependent kinase like 2)
- CDKL5 (cyclin dependent kinase like 5)
- CILK1 (ciliogenesis associated kinase 1)
- CLK2 (CDC like kinase 2)
- CSNK2A2 (casein kinase 2 alpha 2)
- DYRK2 (dual specificity tyrosine phosphorylation regulated kinase 2)
- EPHB6 (EPH receptor B6)
- FLT3 (fms related receptor tyrosine kinase 3)
- GAK (cyclin G associated kinase)
- GRK4 (G protein-coupled receptor kinase 4)
- HIPK1 (homeodomain interacting protein kinase 1)
- HIPK2 (homeodomain interacting protein kinase 2)
- HIPK4 (homeodomain interacting protein kinase 4)
- JAK2 (Janus kinase 2)
- JAK3 (Janus kinase 3)
- KIT (KIT proto-oncogene, receptor tyrosine kinase)
- KKCC1
- M3K12
- MAP3K19 (mitogen-activated protein kinase kinase kinase 19)
- MAP4K5 (mitogen-activated protein kinase kinase kinase kinase 5)
- MAPK15 (mitogen-activated protein kinase 15)
- MAPK8 (mitogen-activated protein kinase 8)
- MARK2 (microtubule affinity regulating kinase 2)
- MINK1 (misshapen like kinase 1)
- MK09
- MK11
- MK12
- MK13
- MK14
- MKNK2 (MAPK interacting serine/threonine kinase 2)
- MLCK
- MP2K3
- MP2K5
- MYLK2 (myosin light chain kinase 2)
- MYLK4 (myosin light chain kinase family member 4)
- NLK (nemo like kinase)
- NTRK3 (neurotrophic receptor tyrosine kinase 3)
- NUAK2 (NUAK family kinase 2)
- PFCDPK1
- PGFRA
- PGFRB
- PIP4K2B (phosphatidylinositol-5-phosphate 4-kinase type 2 beta)
- PIP5K1A (phosphatidylinositol-4-phosphate 5-kinase type 1 alpha)
- PIP5K1C (phosphatidylinositol-4-phosphate 5-kinase type 1 gamma)
- PKNB
- PLK4 (polo like kinase 4)
- RIOK1 (RIO kinase 1)
- RIOK3 (RIO kinase 3)
- RIPK1 (receptor interacting serine/threonine kinase 1)
- SGK3 (serum/glucocorticoid regulated kinase family member 3)
- SRPK1 (SRSF protein kinase 1)
- SRPK3 (SRSF protein kinase 3)
- STK11 (serine/threonine kinase 11)
- STK16 (serine/threonine kinase 16)
- STK35 (serine/threonine kinase 35)
- TAOK1 (TAO kinase 1)
- TAOK2 (TAO kinase 2)
- TAOK3 (TAO kinase 3)
- TIE1 (tyrosine kinase with immunoglobulin like and EGF like domains 1)
- TNIK (TRAF2 and NCK interacting kinase)
- TTK (TTK protein kinase)
- TYK2 (tyrosine kinase 2)
- ULK3 (unc-51 like kinase 3)

Set: XMD13-2
